Gene list: Triglycerides measurement
Species: Homo sapiens
Database: Enrichr library DisGeNET
Set type: genes associated with a disease
Resource: https://www.disgenet.org

Genes (335):
NECTIN2, TTC24, MSRA, TFPI, CYP2B6, GATA4, ABCC3, TM6SF2, GLIS3, GATAD2A, RALGPS2, CCR6, CLMAT3, ITGA6, NFATC3, ESR1, TPM4, C3, SPATA31H1, PPP2R3A, MPV17, PRKDC, NR3C2, CAD, IGF1R,
PLA2G4C, APP, TIMD4, PON1, VPS13B, UGT1A9, FN1, DHCR7, PRMT7, ZCCHC8, TBL2, GALNT2, NCAN, NOX1, AGTR2, DOCK7, TIRAP, PBX4, ADRA1B, AGBL1-AS1, ZFHX3, AGTR1, MAU2, HDAC5, COL4A1,
MEF2A, ESR2, XKR6, PTPRJ, PLA2G6, BCL3, UGT1A4, CDKN1A, UGT1A7, TP53BP1, PIK3CA, PCSK9, ITGA2, STARD13, ZNF512, FTO, SLC4A1, CAPN3, HTR2B, CLOCK, MEF2C-AS1, UGT1A6, PROK2, PLEK, NOS1AP,
PPIEL, APAF1, ALMS1, SRP68, SEMA5B, PEPD, MADD, TMEM117, MAML3, NOS1, IQCJ-SCHIP1, CYP4B1, NOTCH3, CD40, CPAMD8, C5orf67, HPN, ANKDD1B, BABAM2, ATP2B1, FAS, CORIN, CYP1A2, KIF11, ITPK1,
PLCG1, COL1A2, SLC35D4, SORL1, SIK3, AGBL1, RPS6KA1, BMAL1, MRPL33, VAV1, GAS6, GPR85, FRMD5, BIK, TBX5, MLXIPL, ANKRD31, LCAT, SORCS1, TNFRSF9, NPC1, TMEM258, TRIM54, CACNA1C, REN,
EDN2, FADS2, RIC8B, PDE4B, APOC1, ERCC2, ZPR1, PPARD, UGT1A5, SLC9A1, MYBPC3, RAP1A, GSTO2, CD36, ARHGAP5, TGFB3, NOS3, ABCG8, JAK3, TGFBR2, ECHS1, APOA1, TYMS, R3HDM2, RBKS,
MACO1, RSPO3, PSMD1, GPN1, KCNQ1, UGT1A10, NQO1, RXRA, CPA6, F7, AKR1C4, TMIGD3, VIL1, PLCB2, UGT1A8, UGT1A3, PRMT3, RYR2, ALOXE3, IRAK4, ADPGK-AS1, CADM1, SPARC, GTF3C2, NELL1,
AFF1, PKD2L1, PAFAH1B2, APOE, PDE3A, APOA1-AS, FADS3, NRN1L, BCAR1, CELSR2, CD44, PTGFR, PGR, ADPRM, NLGN1, JMJD1C, APOA4, IL2RA, ADIPOR2, ANGPTL1, NPFF, NPAS2, ACOT11, UGT1A1, WHR1,
VWF, ARRB1, FCRL1, ABCA1, HAPLN4, HECTD4, DSCAML1, ZNF335, VCL, TCF7L2, BUD13, SIDT2, IL18RAP, LIPC-AS1, EDNRA, IRF3, PLA2G15, MET, ZNF664, DNAH17, NCOA1, SLC30A3, TRIB1, REEP3, CABP1,
IFNAR1, ELN, XRCC1, SLC1A7, FMN2, BNC2, INHBC, TRAF1, LRP1, LPL, GCK, HTR2A, POLK, NTNG1, PLTP, KCNE1, LIPC, KRIT1, TOMM40, APOB, LRP8, GLB1, FADS1, GCKR, PROX1,
CETP, SNX17, LINC02571, LEPR, ANGPTL4, WTAPP1, BAZ1B, WNK1, IL1RAPL1, GRK3, UBE3B, F2RL1, SUGP1, LDLR, CEP68, PLA2G5, IKBKB, ATP2A2, NUMA1, TAGLN, TNNT2, ADRB3, MSR1, IL23R, HSH2D,
LPAL2, TBC1D1, SUGCT, HIF1A, TLR3, HERPUD1, GAS7, STARD13-AS, SLC6A4, ITGB3, TLR10, PINX1, JAKMIP1, PBX3, ZNF101, MMP13, PPP1R1B, HPN-AS1, TBXAS1, TGFBR1, NAT2, PCSK7, INSR, VTA1, APOC3,
PDXDC1, CERT1, COL11A1, DOK7, ABCG1, APOA5, NUP93, OR4X1, FBXL8, CD4, CYP27A1, LPA, PKP1, CASP3, CSRP3, GMIP, KCNE3, MEF2C, VCAM1, HAVCR1, IL2RB, MYRF, PDSS2, DMC1, ADAM17,
ADGRV1, MED12L, WNT2B, TYW1B, EDN3, PIEZO2, ENG, IGF1, NRG3, PDXP
